Organism: Homo sapiens
Source: Harmonizome dataset DepMap CRISPR Gene Dependency
Set type: cell line
Association: gene-cell line associations by sensitivity of cell line to gene knockdown
Measurement: relative cell proliferation

Genes (352):
ACTMAP, MIA, REDIC1, ZNF546, PLD3, FXYD7, VRK3, LGALS16, KCNC3, BLVRB, FBXO27, DLL3, SYCN, CPNE8, SELENOV, CLC, ZNF473, TTC9B, NUMBL, FAM187B, IZUMO2, SPTBN4, GAPDHS, RINL, MAP3K10,
HIPK4, CCER2, SHKBP1, ITPKC, EID2B, MYH14, CYP2A6, ARHGAP33, MGP, ZFP36, SERTAD3, DYRK1B, LGALS13, RAB4B, C19orf47, PTPRO, ZNF726, COQ8B, ACP7, FXYD3, ECH1, GRAMD1A, GMFG, IFNL1, LGALS14,
PRX, PLEKHG2, FFAR1, LRFN1, ZNF461, U2AF1L4, ABCD2, SERTAD1, SIRT2, ALKBH6, CCNP, NCCRP1, RASSF8, LRFN3, LY6G6C, TUT7, ETV2, IL1RAPL1, RGL2, BHLHE41, ZNF599, ZNF792, DDR1, TMEM217, KIF21A,
EGLN2, ARHGDIB, CAPRIN2, ZNF99, TENT2, IFNL3, HCST, CUL7, AKT2, NFKBIB, ERP27, DERA, SMIM15, EID2, SSPN, SBSN, FXYD1, PTK7, DNAI7, CD22, NOMO1, ITPR2, LY6G5C, COL11A2, UPK1A,
PAK4, PRODH2, PSORS1C1, FFAR2, B3GALT4, FXYD5, LSM1, MAG, IL12A, LGI4, ZNF737, NCR3, COX7A1, ABCC10, KIRREL2, F13B, SLC17A8, PPP2R5D, LMNTD1, TMEM147, VEGFA, NPY2R, TYROBP, MAPK13, NOTCH4,
PRF1, TRIM68, OR4X1, LMO3, CMKLR2, NCR2, SLC22A7, ZNF318, YIPF3, SP110, XIAP, TJAP1, KLC4, P4HA2, PTHLH, APLP1, SYNE4, SCUBE3, TMEM71, KTN1, IRGM, ZNF98, ZNF829, CNN3, EHHADH,
ACYP2, MTARC1, SNX7, TREM1, BRME1, HYKK, APOM, CLIP3, DLK2, GNPDA2, PSMB8, EIF4ENIF1, FBXO3, SLC25A42, DOCK5, CUL9, C6orf15, NFKBID, UTP14C, ZNF420, POLH, DIS3L2, KANSL1L, MCCC2, LIN37,
ZNF181, GLRX, TRERF1, DIPK2B, MOSPD3, ACOX1, SOCS1, ZNF566, IZUMO3, ENPP6, IRAG2, GNMT, FBXW10, WFDC8, N4BP1, SP100, PPP2R1B, HCLS1, MGST1, PTPRJ, RGL3, LIPH, MYPN, SLC38A4, TCP11,
TP53BP2, ZNF565, HMGXB4, CRIP3, TRIB2, ZFAND3, DRC9, ZNF382, MTMR2, SYNE2, RAP1GAP2, TAAR2, RAB18, DNPH1, EFCAB13, ADIRF, NLRC5, CEL, ATP4A, CCDC170, HERC1, KCNRG, TMEM31, C1orf146, KLF3,
ZBTB5, ALDH1A3, PATZ1, LIFR, PLEKHA5, TMX4, DDX60, KRTAP5-6, ZBTB46, GLT8D1, LSR, EPB41L5, PROSER1, C6, SLC44A4, HOXA2, CCDC74A, ARHGAP4, OR51T1, TPST1, SLFN5, HSPB6, SDHAF1, KRTDAP, HIP1,
CHPT1, PICK1, RPRML, OR7D2, XAGE2, CHURC1, ZNF76, ZNF729, RSU1, DMKN, FAM81B, CYP2A13, TSPO2, GTPBP2, BRDT, ESR2, ENPP3, CLPSL1, FUBP1, HTR1F, THBS1, SLF2, GAS2L2, PRPH2, DEFB116,
TBC1D26, APOL2, DYM, FBXO17, SLCO1B1, RCHY1, DACT2, SAMD4B, IGFLR1, RHBDD1, PDE6H, CHEK2, FRMD3, ODAPH, ZNF219, TCAF1, TNIP1, L3HYPDH, NPW, CTSH, C1orf162, PTBP2, OR2Z1, CDK16, SEPTIN5,
TPGS2, LRRC73, HPN, NAALAD2, OR10R2, CR2, INTS13, AGPAT1, PPP2R5E, SNRPA, IFIT1B, PPP1R36, CC2D1A, RTP4, CACNA2D1, SH2D1A, TEX46, MANSC4, TRAPPC3L, SULT2A1, COL4A4, TRABD2B, OR10H4, ZNF148, LMOD2,
SLC25A24, PRKG1, UBE3C, WFDC5, STARD5, EPB41L2, IL19, MX2, ZNF730, NELL2, LRIF1, DCAF8L1, PIP5KL1, KRT6C, C18orf63, ZBTB12, FBXO42, CFH, GIT2, HLA-DOA, OR10J1, ZCCHC12, SYNGAP1, NEU1, ATL3,
PRRC1, IPO5

Gene list: SU8686
cell line derived from Pancreatic Carcinoma Metastasis (Cell Model Passports, SIDM01188)
Link: https://depmap.org/portal/cell_line/ACH-000114
